Organism: Mus musculus
Source: DIANA-TarBase v9

Targets supported by HITS-CLIP (1):
Pip4p2

microRNA: mmu-miR-6408
